Disease: Hematuria
Species: Rattus norvegicus
Database: Rat Genome Database disease ontology annotations
Description: Presence of blood in the urine.
Identifier: DOID:9000363
Synonyms: Hematurias
Parent terms: is a Urination Disorders; is a Hemorrhage
Child terms with annotated genes: benign familial hematuria (13)
Evidence codes: IDA direct assay; IEP expression pattern; IMP mutant phenotype; ISO sequence orthology

Genes annotated directly (34):
- Agxt (alanine--glyoxylate aminotransferase): ISO from ClinVar PMID:25741868
- Aspg (asparaginase): ISO from CTD PMID:2187653
- Bbs10 (Bardet-Biedl syndrome 10): ISO from ClinVar PMID:25741868
- C3 (complement C3): ISO PMID:10955930
- Cd46 (CD46 molecule): ISO from ClinVar
- Clcn5 (Cl-/H+ antiporter 5): ISO from ClinVar PMID:25741868
- Clcnkb (chloride voltage-gated channel Kb): ISO from ClinVar PMID:25741868
- Col4a1 (collagen type IV alpha 1 chain): ISO from ClinVar PMID:16598045
- Col4a3 (collagen type IV alpha 3 chain): ISO PMID:19357112; ISO from ClinVar PMID:25741868
- Col4a4 (collagen type IV alpha 4 chain): ISO from ClinVar PMID:12028435; ISO PMID:19357112
- Col4a5 (collagen type IV alpha 5 chain): ISO from ClinVar PMID:10561141 | onset, IMP PMID:34675305
- Col4a5<em1Matsu>: onset, IMP PMID:34675305
- Col7a1 (collagen type VII alpha 1 chain): ISO from ClinVar PMID:10504458
- Cubn (cubilin): ISO from ClinVar PMID:25741868
- Cyp11b3 (cytochrome P450, family 11, subfamily b, polypeptide 3): ISO from ClinVar PMID:25741868
- Cyp1a1 (cytochrome P450, family 1, subfamily a, polypeptide 1): ISO from CTD PMID:29027484
- Dync2i1 (dynein 2 intermediate chain 1): ISO from ClinVar PMID:25741868
- F7 (coagulation factor VII): ISO from CTD PMID:17133240
- Fan1 (FANCD2 and FANCI associated nuclease 1): ISO from ClinVar PMID:25741868
- Fbn2 (fibrillin 2): ISO from ClinVar PMID:28492532
- Fos (Fos proto-oncogene, AP-1 transcription factor subunit): treatment, IDA PMID:22634839; IEP PMID:22634839
- Hbb-b1 (hemoglobin, beta adult major chain): ISO from ClinVar PMID:11830454
- Itga2b (integrin subunit alpha 2b): ISO from ClinVar PMID:11798398
- Lama5 (laminin subunit alpha 5): ISO from ClinVar PMID:25741868
- Lmx1b (LIM homeobox transcription factor 1 beta): ISO from CTD PMID:19147669
- Nod2 (nucleotide-binding oligomerization domain containing 2): ISO from ClinVar PMID:11385576
- Notch2 (notch receptor 2): ISO from ClinVar
- Pkd1 (polycystin 1, transient receptor potential channel interacting): ISO from ClinVar PMID:25741868
- Plau (plasminogen activator, urokinase): ISO from CTD PMID:8225663
- Pomc (proopiomelanocortin): ISO from CTD PMID:1267567
- Prps1 (phosphoribosyl pyrophosphate synthetase 1): ISO from ClinVar
- Ptpro (protein tyrosine phosphatase, receptor type, O): ISO from ClinVar PMID:25741868
- Umod (uromodulin): ISO from ClinVar PMID:25741868
- Upk2 (uroplakin 2): ISO from CTD PMID:26424769

Further genes annotated to more specific terms (5):
Plce1, Myo1e, Slc34a1, Nek8, Nphs2
